Organism: Homo sapiens
Source: MSigDB 2026.2.Hs, GO biological process

Members (64):
NFE2L2, LYN, DHX36, ABL1, DPF2, SETD1A, NOTCH1, FST, SHH, TCF15, SP7, FLCN, METTL14, HES1, FLT3, TP53, ZBTB1, TMEM190, TNFRSF13B, INHBA, ANKLE1, SFRP1, PTPRC, SPI1, SOX4,
EIF2AK2, YTHDF2, HOXB4, BMP4, ZNHIT1, HSPA9, MEOX1, BATF, SBDS, N4BP2L2, LIG4, KAT5, PDCD2, BLOC1S2, TGFB1, ITCH, TMSB4X, MLLT3, OSM, UFL1, MYB, PUS7, FNIP1, PCID2, MIXL1,
METTL3, ARMC6, NUDT21, ACE, MLF1, LMBR1L, ATF2, FOXC1, KIT, PLEK, PRKDC, HES5, FSTL3, KITLG

Gene list: GOBP_HEMATOPOIETIC_PROGENITOR_CELL_DIFFERENTIATION
hematopoietic progenitor cell differentiation
Exact source: GO:0002244
